Organism: Homo sapiens
Source: Harmonizome dataset Klijn et al., Nat. Biotechnol., 2015 Cell Line Gene Expression Profiles
Set type: cell line
Association: gene-cell line associations by differential expression of gene across cell lines
Measurement: gene expression by RNA-seq

High expression (1377):
MARK3, EPG5, ST7-AS1, IARS1, NOL8, LINC02693, ADPRM, ITPRIP, ST7-OT4, DUSP5, PTPDC1, SLC4A7, VTI1A, HSPBAP1, DYNC1LI1, TNKS2, BET1, AZI2, ARL13B, CREBRF, HCFC2, SPTLC1, RAB23, TUBE1, KIAA0319L,
SMNDC1, PNRC1, ERCC6L2, ZCWPW2, NOCT, CENPP, ZNF451, PPP1R15A, PALM2AKAP2, OTUD4, SNX9, CTNS, NAMPT, SGCE, SMC3, ZBED8L, PDCD6IP, RB1CC1, TTPAL, LBX2-AS1, KLHL29, CAV2, ASNS, VKORC1L1, GOT1,
ATAD1, ZC3H12C, GADD45A, VESTAR, HBP1, RFC1, PDCL3P4, ZBTB43, ZBTB49, MAFG, SIRT1, BRI3, ZNF148, NRBF2, WFDC3, CFAP58, VPS26A, SGSH, NHLRC2, CCSER2, JMJD1C, CRCP, SESN2, ZDHHC6, E2F7,
PRIM2, ZNF655, COG5, NCDN, MGC72080, C1orf216, FBXL13, NUTM2A-AS1, DDX50, GUSBP4, RND3, FOXN3-AS1, FNIP1, VAC14-AS1, ST3GAL1, PI4K2A, VAC14, DNAJB12, NR1D2, RABGEF1, MTRFR, IER3, DUS4L, DNTTIP1, SERINC3,
USP36, ZHX3, UPP1, ACVR1, CDC42EP2, TM4SF19-DYNLT2B, GEM, XPNPEP1, TTC4, C14orf119, CLDN12, FBXL2, SNX15, ADK, RINT1, TM4SF19, SIN3B, PINK1, MROH7-TTC4, CSGALNACT2, SLC25A13, CDCP1, SPAG9, FYRD1, ABL2,
MIR4315-2, SMURF1, SMG6, MAPKAP1, ABHD5, ANXA7, CD274, ELK3, MSANTD3, BMAL1, PVR, MET, SLFN5, ACSL5, ZFP36L1, SUPV3L1, GUSB, NFIL3, FKBP15, BCAP29, SGTB, GMEB2, DUSP1, YARS1, LOC439994,
GTPBP10, MRPS16, FAM24B-CUZD1, MIR22, TICAM1, SBDS, INCA1, TLK2, TOB2P1, ST7, NPC1, POLR3A, UBE2W, WDR45, LOC100272217, TIPARP, TRUB1, PPIL4, ALKBH1, DDX21, PLEKHM1, ITSN2, NAT9, FANCC, SCAMP1-AS1,
NOAZFP, OSBPL6, SPIRE1, AUH, CBLL1, COG1, GTPBP2, ZFAND3, TOP1, AMMECR1L, SOS2, ZKSCAN5, UBP1, CASD1, MIR3614, NEDD4L, AGO3, KLF6, YPEL5, AARS1, ZNF85, ZFP69B, APBB2, TUBGCP2, CMTR2,
BATF2, MAP1LC3B, CAPZA2, ST7-AS2, PLRG1, CAMTA2, SHLD2, CHRAC1, CDK17, ABCA1, ADO, SNX21, FLCN, ZNF674, TNFAIP3, UBXN2A, FER, SLC27A4, SAMD4A, ZNF674-AS1, ASL, HGS, TMEM268, SPHK1, ZNF484,
SUSD5, MNT, SERINC1, SRPK2, ERC1, TES, ATL3, TTBK2, RNF169, LRRFIP1, RUFY2, UBXN6, ASAH2B, ST7-OT3, NSRP1, DDIT4, NFKBIZ, RAB33B, NEDD4, BAG2, LOC100507507, RFX1, FAF2, PNMA1, SPSB1,
TIMM22, GNPDA1, RAB11FIP2, IPMK, JMJD6, DOCK7, PTPRK, SLC25A16, WBP2, LRRC8E, TCP11L2, LOC100507634, PBX3, ACVR2B-AS1, SACK1G, SPOP, ZNF654, GATAD1, TINF2, WAPL, RRAS2, SHOC2, ATP13A3, TRIM52-AS1, SBF2-AS1,
SLC25A32, USP47, ATXN2, PPIF, ERFE, RIPK2, GADD45B, MXI1, ZNF462, HECW2, CEP70, ZSCAN30, YES1, RWDD2A, SLC5A10, CFAP70, PLEKHM1P1, BAIAP2L1, TOLLIP, NARS1, AKAP12, VDAC2, RRAGC, EFL1, MICU1,
HDAC9, FAM86FP, MRPL15, ARFGEF1, LRRC37BP1, RPLP0P2, TECPR2, USP32, ADAMTS6, APPBP2, SCAF8, LOC100130219, ATP2B1-AS1, LTO1, ZFYVE1, CSRNP1, BOD1, OSBPL10, GSTO1, R3HCC1L, ANK3, PPP2R5B, SLC7A11, ZCCHC8, ATF3,
NAGS, DDX24, BBS12, ZFP91, SHBG, MAPK1IP1L, CCT6A2P, LYAR, ATF7IP, MAFF, ANKRD50, AKIRIN2, MAP4K5, BTBD10, OGA, UBIAD1, CMC1, C10orf88, PICALM, HRH1, SH3GL1, PLD6, ECD, C3orf38, PRDM12,
KLHL10, TMEM225B, BUB3, COPB1, SGPL1, NOP14-AS1, UBE2Z, JDP2, ARPC1A, ADORA2B, PNP, KLF7, TEX10, LOC100049716, RPAP2, NRBP1, DYRK3, CAV1, TAOK1, JMJD1C-AS1, EFCAB10, UBAP1, DPP9-AS1, LOC100506321, YTHDF3,
LOC652276, LOC642361, WDR36, STRIP2, AGO4, TGS1, CFL2, SLC7A11-AS1, TAS2R20, TIPARP-AS1, CGGBP1, CGRRF1, TBCEL, PSAP, JUN, DNAJC27, RASAL2-AS1, FAM120AOS, BCL2L13, SMG9, PLK3, ATP6V1H, JARID2, ZNG1E, ABCA11P,
TMCC3, NIFK, ETS1, UFSP1, ERLIN1, TAB2, INPP5A, KMT5A, C18orf54, GSDME, SAT2, KPNA4, UEVLD, ACSL4, MAN1B1-DT, HNRNPH3, NSMAF, COMMD5, MIR22HG, CLASP2, UBA6-DT, SAR1A, TRIM25, RMC1, ZSCAN21,
RGS20, ERRFI1, HK1, LRRC42, PDP1, NIFK-AS1, NR3C2, BUD31, GTF2IRD1P1, SWI5, TVP23C, SPRED3, KRABD4, SLC35F2, TOGARAM1, C9orf43, PGLS, SUPT3H, DLG5-AS1, SNX8, SAMD8, AGAP11, SEMA7A, DLG5, ZNF844,
LOC399815, TMPPE, SBF2, ZNF22-AS1, ZFP91-CNTF, TBC1D23, RTL8A, PDS5A, CCNH, METTL6, PDAP1, WDR43, LRRFIP2, LURAP1L, SAP30BP, KLHL21, MIA2, PRKRIP1, MKLN1-AS, SNORD95, ATXN3, ARG2, MED13, STXBP5-AS1, CBL,
FAM131A, MED8, DDIT3, CHMP6, LOC729603, ZNF23, PRIMPOL, STX18, NR1D1, SLC38A2, ZFP41, UAP1, MMP14, DNAJB5, EXOC7, TBC1D25, CKMT2-AS1, PLEKHB2, C19orf25, RALA, STAM2, UBE2F, CLTCL1, PCNX4, ZNF430,
INHBE, MAX, TXNRD1, PALS2, FOXO3, PPP1R18, ZSWIM8-AS1, CEBPB, SLC26A11, IGHMBP2, SFR1, SPRED2, SHPK, TOLLIP-DT, RDH12, KHDRBS3, MRNIP, KIF9-AS1, SARS1, BRPF3, DORIP1, HERC4, XIAP, AKAP10, AATF,
AMPD3, FHIP2A, VEGFA, AKAP3, SLC25A25, GATAD2A, LOC100131132, THAP6, HIC1, DNMBP-AS1, TMEM242, NOTCH2, TMEM38B, KCTD21-AS1, HIF1A, CCDC122, FBXO42, JAK1, HEATR6, LOC493754, PDP2, SPATA1, IGF2R, ANKRD11, CTSS,
TIMM9, TXNL4B, USP53, SLC38A7, TCEA1, ASB1, DYNLT4, TPD52L2, ERN1, FLNC, RILPL1, PROS1, DLGAP4, MAP1LC3B2, PTPN12, ZFYVE27, FERMT2, IFI27L1, WDR45B, FBXO30, PRDM4, TOX4, MROH1, AGO2, SMIM12,
TOM1L1, C9orf72, PDE2A, NABP1, EIF2B2, ZNF271P, FRMD6-AS1, LMTK2, ACOX2, RALGAPB, FEM1A, CD68, IPPK, SMYD3, PITPNC1, SNX16, HIF1A-AS2, LINC01144, DYNC1I2, TRMT61A, KCTD21, LYRM2, XPOT, PRELID3A, ZMYM4,
METTL23, HSPA9, MRPL21, DPP9, PTCD1, TTC7B, PBDC1, OCIAD2, ACP7, GTF2H1, SEMA3A, SLC49A4, ANTXR2, SLC3A2, CCDC71L, PTRHD1, CFAP69, SPECC1L, TUBA1C, MXD1, REEP3, LOC100630923, EPN2, EPS15L1, GHITM,
UBE2D1, TRRAP, PIGL, LHFPL2, FRMD6, PLAU, LOX, LOC730257, MTHFD1L, RMND1, AOX1, PWP1, MYH16, PLEKHG5, PCNX1, PTPRE, LOC100506753, TRMO, NFKBIL1, FBXW4, AFF4, TMEM42, DKC1, CSNK2A3, CALCOCO2,
LINC01311, MTERF3, CCDC15, C10orf55, LOC100129046, TULP3, MTHFD2L, CEP112, ELL, NDEL1, FLJ13224, CASP4, ZNF280C, ANKIB1, PIP4P1, TLCD5, RAET1K, CHIC2, ABLIM3, ULBP1, PMAIP1, IRAK2, PCK2, CCDC102B, TAS2R68P,
RBPJ, CFL1P1, CCDC186, DENR, PPP3CB, ANKRD53, C8orf82, PLAUR, LOC284023, DNMBP, TP53BP2, KLHL28, TBR1, ARHGAP10, CACUL1, MAF1, LOC100288842, IMPA1, PUS7, ACOT9, CORO1C, KIF20B, LIF, CPNE3, ZNF697,
ELL2, SPAG4, TRAPPC6B, LOC100128105, CPLANE2, KDM4A-AS1, ANGPTL4, MUL1, PRECSIT, OXSR1, ABHD16B, SDCBP, PRMT3, EIF1, RPF2, C1orf50, RNF41, CDCA4, ZFYVE9, KDSR, ATF1, ATOSB, TIGD5, ZNF44, DIAPH2,
FGD6, VEPH1, STAM, FCER1G, ZNF433, AIFM2, KANSL1-AS1, FADD, TANC2, ECPAS, ZNF7, RAD52, STN1, NGLY1, BCAR3, EHD4, KLHDC1, ATG5, TAX1BP3, ATG2B, TPBG, CFAP96, HECTD2, PEX26, KCNJ5-AS1,
LOC374443, LIMA1, LINC01023, NEK10, STPG1, PELO, TMEM128, SLK, ABR, NUDCD1, HSPA5, STX5, NAA30, TRIM39, PARP8, MOCOS, MIR3656, MIR4453HG, TK2, NEMP2, UBE2E2, CCN1, CTSL, OPHN1, MIR4667,
SLC38A1, PEX39, STEAP1, KCTD2, MIR564, NIBAN1, CSNK2A1, PRXL2C, PPP1R3B, MORN4, KHNYN, HSPA13, MANBAL, ERCC6L2-AS1, R3HDM4, ERCC1, MGLL, SERPINE1, MRPL45P2, CCDC90B, FAM241A, UQCC5, RP9, TMEM39B, NEK1,
TMEM43, GNA12, SIRAL1, VPS37C, DYNC1H1, MYH15, ATXN7, PNPLA8, LBX2, MOSMO, AP1AR, GBE1, DENND5A, ARL8B, USP25, RELL1, VCPIP1, CLIP4, TP53I3, SMURF2, ZFYVE28, FERRY3, UBR5, GLRX3, SNORD15A,
CC2D1B, SLC66A1, ZNF410, SLIRP-OT1, MBD2, CPSF4, TMEM35B, RGMB, WDR48, AAK1, CDC42EP1, ACTR10, SNX24, MED22, STX8, WARS1, FEM1C, PFN4, LOC100506990, CSRNP2, LYSET, RGMB-AS1, BMAL2, ZSWIM8, KCTD7,
MSN, DGKE, LOC646626, RPL23AP7, SEC63, UST, HBEGF, SH3KBP1, TRAM2-AS1, PXK, DYRK4, ELOVL1, ZACN, ARHGAP18, SCMH1, PDCD4-AS1, PANX1, DSE, MCF2L2, MALT1, KLC1, KIAA1586, LOC100507283, BORCS7, RBM39,
COA8, SLC35E1, GAS2L3, ZNF239, MIR3605, UBE2E1, NAA35, GNPDA2, MSANTD3-TMEFF1, DNAJC5, ZZZ3, STAG3L4, SGMS1, SCFD1, ZXDA, CPD, DOCK4, CA13, SQSTM1, LCOR, ARHGDIA, FOSB, NCOA1, LOC100506136, ZSWIM6,
STRN3, LOC100506314, HTR7P1, KLF2, EMG1, TNC, TAS2R19, FBXO32, PSMD12, MARCKS, KDM6B, BBIP1, SNHG1, FAM86JP, PEX12, CCDC91, MTCH1, FBXO33, ENO1-AS1, NUMB, SBDSP1, RAB5A, ASCC1, NECAP2, NFE2L1,
CISD1, SWAP70, RELA, HOXB9, KDM4A, PCGF5, UBE2R2, BNIP1, MBOAT2, TOM1, TBC1D9, USP24, ZFTRAF1, CNST, FZD6, PCOLCE-AS1, CARS1, FMNL3, ALG2, EXT1, PPP4R4, LOC100507437, B4GALT7, EPS15, VLDLR,
LOC100289098, TPST1, LONRF3, SLC35D2, TXNL1, PLEKHM2, SOD2, NEURL2, MIR4453, MLH3, HK2, GOLGA5, TRIM45, WDFY3, LOC100506804, PHF20L1, UFSP2, ARMH3, GNA13, CDYL, ARL2-SNX15, RNU2-2, TIMM23B, RNU2-1, TACO1,
PDCD11, IPO7, TMED10P1, ZBTB38, MAP3K3, NAA15, ZNF726, NKAPD1, AMN1, UTP23, CAMKK2, DIPK1A, ALKBH8, NRP1, SLC15A3, RAB30-DT, GATD1, FTX, CSNK2A2, LUZP1, SLC36A4, ITPKA, SPACA9, SLC60A2, SNX6,
UAP1L1, STT3B, STYX, ASAP1, LOC100129104, YRDC, ARCN1, CHAC1, APOLD1, PRMT5, LRIG2, ERBIN, NDRG1, ZNF558, FOXP1, CFLAR-AS1, MIR3618, SLC9A7, BAIAP2, RBM7, ZNF442, GLTP, CEP83-DT, NAGK, FRA10AC1,
LOC646999, PCOLCE, PPP1R35, EIF6, PHF20, LETM2, TARS1, YAF2, RPGR, TRPV1, RPP30, DNAAF9, CCDC174, WDR25, RNF146, RAPGEF1, BTG1, HSD17B14, NCKAP5L, SNHG8, USP46-DT, EIF1B, RNF11, ANKRD28, ITCH,
CAB39, HIVEP2, MAP3K7CL, EIF4EBP1, SLC25A38, ANAPC13, LOC646903, CTH, FBXL4, TTC19, REPS1, USP45, YAP1, TRAF1, TFE3, CPED1, ZNF763, ZNF773, ULK1, CCDC81, LOC100289361, NATD1, RELB, TMEM217, GINM1,
MOCS2, OXLD1, EBLN3P, WDSUB1, PGM3, BRD10, NBN, MED26, ANKRD40, DNAJB9, ZNF252P, UQCC1, LOC100129361, ZKSCAN2, RAP2B, ARHGAP29, MAGI2, ZXDB, TRIM36, HOMER3, SIPA1L1, LINC00662, SH2D5, KIFBP, EPC2,
VIPAS39, ZPR1, RASA1, OTUB2, CPEB4, TMEM14C, CLIP1, GUF1, CEBPG, WASF1, SDSL, OSBP, CCDC126, GNPNAT1, CHMP2B, NECAP1, TYW1B, TGFBR2, ZNF254, UQCC6, TFAM, P2RX5-TAX1BP3, GTF2A1, CTTNBP2NL, TMEM88,
CRTAP, C6orf120, IQGAP1, IL6ST, GARS1, KTN1-AS1, AAR2, FHIP1A, SP140, RUSC2, GLUD1, OPTN, KXD1, GAPVD1, ATP6V1C1, VAMP2, CREBL2, DERL2, ARF6, FCRLB, TTLL11, YPEL2, PHF23, NT5C, CDC42BPB,
YIPF4, C8orf76, BACH1, XRRA1, NFAT5, PARP11, ZBTB22, CLIC2, TMEM106A, ZFAS1, AEBP2, IL27RA, EPS8, WLS, SLC9A1, OSER1-DT, TTC41P, PRMT5-AS1, UPF1, GPAT2, TSC22D3, LINC00115, BORCS8, ARFRP1, HS1BP3,
PEX5, SNHG32, ARRDC2, HIVEP1, PAFAH1B2, ANKLE2, EXOSC6, ELOC, CCDC71, MNAT1, LOC100289495, CYTOR, SMAGP, STX7, TNFRSF10A, RASSF8, FOSL1, ITPR3, HMOX1, E2F5, MIER1, CAP1, SNX25, IL11, RNU7-1,
TNIP2, TOMM34, HIPK2, ZNF517, LOC143188, PRH1-PRR4, MSL3, FICD, IFI27, LYPLA1, ZBTB4, AP3M1, LOC100130691, BEST1, ZFAND1, UHRF2, TAF1A, ZNF26, FIG4, SYNJ2, NUP88, BRAF, LINC01128, COPS3, BRD2,
TPM4, INPP1, CHTF8, NFKB2, MICALL1, ZHX1-C8orf76, RFXANK, LOC171391, SIRT5, LINC00847, TESK1, PAG1, HSF1, PIGA, CASP3, MYO9A, MTRF1L, EMD, PAK1IP1, IFIT3, SYNRG, LINC00339, GPR146, RAD23B, POLR2J3,
LRP10, FRMD5, SEL1L, SLC2A3, STC2, MTMR1, SSR3, PGBD1, SLC39A14, POU6F1, RP9P, CDC34, DCTN2, OVCA2, WIPI1, KMT2E-AS1, YWHAZ, LRRC17, NELFE, MOSPD2, GK, UBE2C, ITFG2, BCL2L2, EXOC2,
C3orf52, POM121, TWNK, ATG7, CPSF2, MARCHF3, RASA2, MOSPD1, SNW1, ZNF274, SGPP1, SF3B6, ELK1, NME6, RANGRF, C11orf71, PRH1, MBLAC1, AIRIM, MEX3C, SMAP2, C2, CPNE5, FOXJ2, CYB5D2,
OGFRP1, GRINA, SNAPC1, PEA15, TLCD3A, TMEM86A, BLZF1, MIR4746, SNHG16, MRRF, NT5E, PMS2CL, LEPROT, PDE4DIP, ABI3BP, LOC389247, HSF2, PAX8, BTF3L4, MRPL40, LINC00235, ATP6V0A2, COPS5, SNORD24, CMC4,
QTGAL, SLC16A1-AS1, GLRX, DPYD, CSPP1, RAB3GAP1, LINC01588, TCP11L1, ZNF619, LOC440028, IL1RAP, MYADML2, PYROXD1, TNFRSF12A, VWA5A, TSTD2, PSMB2, ZNF774, IFT46, NLK, GNG5, CSNK1G3, LOC257396, FAM50A, PRDM1,
PAXIP1-DT, ATP6V1D, SYDE2, SRP68, MAST4, PPP2R5E, ATPSCKMT, LOC100288846, ZNF460, ZBTB10, ZNF805, TCF7L2, GPAM, MYC, NEU3, ANAPC10, DPH1, TPI1, KLF4, NFE2L2, EVI5, ILF3-DT, PDRG1, HIF1AN, SPOCK1,
CLIC1, MTHFD2

Low expression (241):
MT-ND5, MT-CO1, SKP2, MT-ATP8, MT-ND6, MT-ATP6, DDX52, EHMT2, MT-CO2, MT-ND4L, HSPE1-MOB4, AARS2, COX6B1, SNRPD3, GCLC, LUC7L3, FDPS, CIAO1, PSMB4, JTB, SNRNP70, RNPS1, TMOD4, MYBL2, PAPSS1,
ZNF248, PSMA2, SRSF7, HSPE1, MRPL42, STARD7, SRRT, PPP1R12B, UBE2N, DHDH, TRIM28, GNPAT, NDUFS5, SOD1, TTC13, SCARB1, MT-TE, TARS2, EIF2AK1, PCNA, CFAP298, SPRTN, GUSBP15, WASH3P, BRI3BP,
LIG1, ANKRD23, MTRNR2L2, ZNF341, FBXO9, LMNB1, USF1, SNAPIN, MRPL30, PCNA-AS1, MSRB1, PSME3IP1, THADA, ZNF444, MYCBP, GJA9-MYCBP, ITGB7, UXS1, MCM3, MT-TP, GTF3C2, ZMYND10, GNG13, DCTPP1, FOXRED2,
GNRHR2, GSR, RPL19P12, PHKB, CCNF, GHDC, PFDN5, CNOT11, MIR4517, PSMD3, CGREF1, PAXBP1, SRSF2, PMS2P9, SEC23B, IMP3, MT-TS2, E2F2, MFF, SFI1, CSPG5, VMA22, ZNF692, KAT14, SRRM1,
SKIC8, CASP2, FBXO25, HSPBP1, HAUS5, PDIA6, MIR600HG, MT-TT, TMEM237, TARBP1, GPI, KBTBD7, NBEAL2, MAP4K2, ATP6V1C2, MIR1226, SGSM3, MCM5, ALAD, CORO1A, SCNM1, TOMM20, NDUFB3, PASK, CPSF6,
MUC6, RUSC1-AS1, PAQR4, CDK11A, TNFAIP8L2-SCNM1, LOC728715, MRI1, GMNN, PPIEL, PIF1, EXOC8, SARS2, INTS10, KBTBD4, CAMKMT, MRPS15, GINS1, SNORD59A, C1QTNF3, SLX4, SRSF10, MCM10, ITGA2B, KIF20A, SRP14,
REV1, SMAD6, SHKBP1, RFC3, MTX1, CYP2D7, N4BP2L2-IT2, NUP62, ANKRD49, LRP8, ORC1, FES, COPZ1, COX5B, TBL3, CNNM3-DT, LBR, TMEM143, FDFT1, KCNK7, MRPS24, COA6, TRA2B, C2orf15, SAMD1,
ZC3H12B, VPS72, TMEM167A, SUDS3, POLR3K, SLC9B2, POLD1, RNR2, SNRNP200, IDH1-AS1, KIF22, SAC3D1, LSM8, ZNF513, MRPS34, MIR3653, ZNF786, IRF3, NEIL1, C21orf58, MTND2P28, MDH1, MT-TH, SNORD125, TSSK2,
KBTBD6, CCT3, FDXR, PIK3C2B, PNKD, ATP5MC3, PXMP4, PGP, SLC60A1, MRPL57, SYNE4, LRRC45, SNORD21, MT-TL2, PMF1, URGCP-MRPS24, RPL4, U2AF1, FBXL16, TMCO1, HMGB1, SRSF3, NUBP2, LSM14A, MCM6,
THEM6, ZNF687, SRSF4, ZFP14, NSUN5P1, PMF1-BGLAP, CABIN1, PRPF38A, ACOT11, DDX17, ZNF337, SRCIN1, TEDC2, UFC1, PET117, HEXIM1

Gene list: HS 746T
disease: gastric carcinoma (stomach primary (Cell Line Ontology, CLO_0004094)
